Organism: Macaca mulatta
Source: Gene Ontology annotations
Aspect: biological process
Evidence codes: IBA biological aspect of ancestor; IEA electronic annotation

Genes annotated directly (3):
- GGCX (gamma-glutamyl carboxylase): involved in, IEA
- WNT4 (Wnt family member 4): involved in, IEA
- FANCD2OS (FANCD2 opposite strand): involved in, IBA

GO term: negative regulation of testosterone biosynthetic process
Any process that stops, prevents, or reduces the frequency, rate or extent of testosterone biosynthetic process.
Identifier: GO:2000225
Parent terms: is a negative regulation of steroid biosynthetic process; is a negative regulation of small molecule metabolic process; is a regulation of testosterone biosynthetic process
Regulates: negatively regulates testosterone biosynthetic process
